# KEGG_DORSO_VENTRAL_AXIS_FORMATION

Organism: Homo sapiens
Source: MSigDB 2026.2.Hs, KEGG legacy pathways

Dorso-ventral axis formation

Members (24):
- CPEB1 (cytoplasmic polyadenylation element binding protein 1)
- EGFR (epidermal growth factor receptor)
- ETS1 (ETS proto-oncogene 1, transcription factor)
- ETS2 (ETS proto-oncogene 2, transcription factor)
- ETV6 (ETS variant transcription factor 6)
- ETV7 (ETS variant transcription factor 7)
- FMN2 (formin 2)
- GRB2 (growth factor receptor bound protein 2)
- KRAS (KRas proto-oncogene, GTPase)
- MAP2K1 (mitogen-activated protein kinase kinase 1)
- MAPK1 (mitogen-activated protein kinase 1)
- MAPK3 (mitogen-activated protein kinase 3)
- NOTCH1 (notch receptor 1)
- NOTCH2 (notch receptor 2)
- NOTCH3 (notch receptor 3)
- NOTCH4 (notch receptor 4)
- PIWIL1 (piwi like RNA-mediated gene silencing 1)
- PIWIL2 (piwi like RNA-mediated gene silencing 2)
- PIWIL3 (piwi like RNA-mediated gene silencing 3)
- PIWIL4 (piwi like RNA-mediated gene silencing 4)
- SOS1 (SOS Ras/Rac guanine nucleotide exchange factor 1)
- SOS2 (SOS Ras/Rho guanine nucleotide exchange factor 2)
- SPIRE1 (spire type actin nucleation factor 1)
- SPIRE2 (spire type actin nucleation factor 2)

Exact source: hsa04320
